# autosomal recessive Robinow syndrome

Organism: Homo sapiens
Source: Alliance of Genome Resources disease annotations
Evidence codes: IAGP association of genotype and phenotype; IEA electronic annotation

A Robinow syndrome characterized by autosomal recessive inheritance of severe skeletal dysplasia characterized by dysmorphic facial features, including frontal bossing, hypertelorism, and broad nose, short-limbed dwarfism, vertebral segmentation, and genital hypoplasia that has material basis in homozygous or compound heterozygous mutations in the ROR2 gene on chromosome 9q22.

Associated genes (2):
- PRICKLE1 (prickle planar cell polarity protein 1): implicated via orthology, IEA based on Prickle1 (Mmu)
- ROR2 (ROR family WNT receptor 2): implicated via orthology, IEA based on Ror2 (Mmu) | implicated, IAGP PMID:24932600; IAGP

Identifier: DOID:0060764
Synonyms: costovertebral segmentation defect-mesomelia syndrome; COSTOVERTEBRAL SEGMENTATION DEFECT WITH MESOMELIA; RRS
Parent terms: is a autosomal recessive disease; is a Robinow syndrome; is a Maxillofacial Abnormalities
